Organism: Rattus norvegicus
Source: miEAA, GO Annotations indirect mature

microRNAs (7):
rno-miR-139-5p, rno-miR-145-5p, rno-miR-17-5p, rno-miR-200a-3p, rno-miR-21-5p, rno-miR-30a-5p, rno-miR-450a-5p

microRNA set: regulation of postsynapse organization (GO:0099175)
